# negative regulation of DNA methylation-dependent heterochromatin formation

Organism: Rattus norvegicus
Source: Gene Ontology annotations
Aspect: biological process
Evidence codes: IEA electronic annotation; ISO sequence orthology; ISS sequence or structural similarity

Any process that decreases the rate, frequency, or extent of DNA methylation-dependent heterochromatin formation.

Genes annotated directly (2):
- Dnmt3l (DNA methyltransferase 3 like): involved in, ISS; ISO
- Kmt2a (lysine methyltransferase 2A): involved in, IEA; ISO

Identifier: GO:0090310
Synonyms: negative regulation of DNA methylation-dependent heterochromatin assembly
Parent terms: is a negative regulation of heterochromatin formation
Regulates: negatively regulates DNA methylation-dependent constitutive heterochromatin formation
